# polycystic kidney disease

Organism: Mus musculus
Source: Alliance of Genome Resources disease annotations
Evidence codes: IEA electronic annotation; TAS traceable author statement

A cystic kidney disease that is characterized by the growth of fluid-filled cysts in the kidneys that reduces kidney function and may lead to kidney failure.

Associated genes (41):
- Agt (angiotensinogen): implicated via orthology, IEA based on Agt (Rno)
- Anks6 (ankyrin repeat and sterile alpha motif domain containing 6): implicated via orthology, IEA based on Anks6 (Rno)
- Atf1 (activating transcription factor 1): marker via orthology, IEA based on Atf1 (Rno)
- Becn1 (beclin 1, autophagy related): marker via orthology, IEA based on Becn1 (Rno)
- Bglap (bone gamma carboxyglutamate protein): marker via orthology, IEA based on Bglap (Rno)
- Bglap2 (bone gamma-carboxyglutamate protein 2): marker via orthology, IEA based on Bglap (Rno)
- Bglap3 (bone gamma-carboxyglutamate protein 3): marker via orthology, IEA based on Bglap (Rno)
- C2 (complement C2): marker via orthology, IEA based on Cfb (Rno)
- C9 (complement component 9): marker via orthology, IEA based on C9 (Rno)
- Ctsb (cathepsin B): marker via orthology, IEA based on Ctsb (Rno)
- Ctsh (cathepsin H): marker via orthology, IEA based on Ctsh (Rno)
- Dll4 (delta like canonical Notch ligand 4): marker via orthology, IEA based on Dll4 (Rno)
- Epas1 (endothelial PAS domain protein 1): marker via orthology, IEA based on Epas1 (Rno)
- Ganab (alpha glucosidase 2 alpha neutral subunit): implicated via orthology, IEA based on GANAB (Hsa)
- Gnas (GNAS complex locus): marker via orthology, IEA based on Gnas (Rno)
- Gpbar1 (G protein-coupled bile acid receptor 1): marker via orthology, IEA based on Gpbar1 (Rno)
- Hdac6 (histone deacetylase 6): implicated via orthology, IEA based on Hdac6 (Rno)
- Hif1a (hypoxia inducible factor 1, alpha subunit): marker via orthology, IEA based on Hif1a (Rno)
- Hsd17b12 (hydroxysteroid (17-beta) dehydrogenase 12): implicated via orthology, IEA based on IFA38 (Sce)
- Hsd17b3 (hydroxysteroid (17-beta) dehydrogenase 3): implicated via orthology, IEA based on IFA38 (Sce)
- Hsdl1 (hydroxysteroid dehydrogenase like 1): implicated via orthology, IEA based on IFA38 (Sce)
- Ift172 (intraflagellar transport 172): implicated via orthology, IEA based on ift172 (Dre)
- Kif3a (kinesin family member 3A): implicated, TAS PMID:12672950
- Mtor (mechanistic target of rapamycin kinase): marker via orthology, IEA based on Mtor (Rno)
- Myc (Myc proto-oncogene, bHLH transcription factor): marker via orthology, IEA based on Myc (Rno)
- Nos3 (nitric oxide synthase 3, endothelial cell): marker via orthology, IEA based on Nos3 (Rno)
- Nppb (natriuretic peptide type B): implicated via orthology, IEA based on Nppb (Rno)
- Pkd1 (polycystin 1, transient receptor potential channel interacting): implicated via orthology, IEA based on Pkd1 (Rno)
- Pkd2 (polycystin 2, transient receptor potential cation channel): implicated via orthology, IEA based on PKD2 (Hsa), pkd2 (Dre)
- Pkhd1 (polycystic kidney and hepatic disease 1): implicated via orthology, IEA based on Pkhd1 (Rno)
- Pla2g4a (phospholipase A2, group IVA (cytosolic, calcium-dependent)): marker via orthology, IEA based on Pla2g4a (Rno)
- Pparg (peroxisome proliferator activated receptor gamma): implicated via orthology, IEA based on Pparg (Rno)
- Ptgs1 (prostaglandin-endoperoxide synthase 1): marker via orthology, IEA based on Ptgs1 (Rno)
- Ptgs2 (prostaglandin-endoperoxide synthase 2): implicated via orthology, IEA based on Ptgs2 (Rno)
- Ptma (prothymosin alpha): implicated, TAS (Tg(Actb-Ptma)T12Clwu) PMID:15840017
- Sod1 (superoxide dismutase 1, soluble): marker via orthology, IEA based on Sod1 (Rno)
- Stam (signal transducing adaptor molecule (SH3 domain and ITAM motif) 1): implicated via orthology, IEA based on stam-1 (Cel)
- Stam2 (signal transducing adaptor molecule (SH3 domain and ITAM motif) 2): implicated via orthology, IEA based on stam-1 (Cel)
- Tnc (tenascin C): marker via orthology, IEA based on Tnc (Rno)
- Tulp3 (TUB like protein 3): implicated, TAS (Tulp3<m1Kflj>) PMID:30799240
- Xylt2 (xylosyltransferase II): implicated, TAS (Xylt2<tm1Meh>) PMID:17517600

Further genes annotated to more specific terms (66):
- Ace (angiotensin I converting enzyme)
- Akt1 (Akt serine/threonine kinase 1)
- Alg5 (ALG5 dolichyl-phosphate beta-glucosyltransferase)
- Alg9 (ALG9 alpha-1,2-mannosyltransferase)
- Angpt2 (angiopoietin 2)
- Aqp1 (aquaporin 1)
- Arl3 (ADP-ribosylation factor-like 3)
- Bicc1 (BicC family RNA binding protein 1)
- C3 (complement component 3)
- Cc2d2a (coiled-coil and C2 domain containing 2A)
- Cd14 (CD14 antigen)
- Cdc25a (cell division cycle 25A)
- Cdkn1a (cyclin dependent kinase inhibitor 1A)
- Cep290 (centrosomal protein 290)
- Cfb (complement factor B)
- Cftr (CF transmembrane conductance regulator)
- Cyp4a10 (cytochrome P450, family 4, subfamily a, polypeptide 10)
- Cyp4a12a (cytochrome P450, family 4, subfamily a, polypeptide 12a)
- Cyp4a12b (cytochrome P450, family 4, subfamily a, polypeptide 12B)
- Cyp4a14 (cytochrome P450, family 4, subfamily a, polypeptide 14)
- Cyp4a30b (cytochrome P450, family 4, subfamily a, polypeptide 30b)
- Cyp4a31 (cytochrome P450, family 4, subfamily a, polypeptide 31)
- Cyp4a32 (cytochrome P450, family 4, subfamily a, polypeptide 32)
- Cys1 (cystin 1)
- Dnaaf1 (dynein, axonemal assembly factor 1)
- Dnajb11 (DnaJ heat shock protein family (Hsp40) member B11)
- Dzip1l (DAZ interacting protein 1-like)
- Edn1 (endothelin 1)
- Eln (elastin)
- Flnc (filamin C, gamma)
- Fos (Fos proto-oncogene, AP-1 transcription factor subunit)
- Gfer (growth factor, augmenter of liver regeneration)
- Ift140 (intraflagellar transport 140)
- Ift88 (intraflagellar transport 88)
- Il1rn (interleukin 1 receptor antagonist)
- Itga8 (integrin alpha 8)
- Kif28 (kinesin family member 28)
- Lats1 (large tumor suppressor)
- Lcn2 (lipocalin 2)
- Lrp2 (low density lipoprotein receptor-related protein 2)
- Lrp5 (low density lipoprotein receptor-related protein 5)
- Mks1 (MKS transition zone complex subunit 1)
- Mmp1a (matrix metallopeptidase 1a (interstitial collagenase))
- Mmp1b (matrix metallopeptidase 1b (interstitial collagenase))
- Mmp9 (matrix metallopeptidase 9)
- Nek1 (NIMA (never in mitosis gene a)-related expressed kinase 1)
- Nek8 (NIMA (never in mitosis gene a)-related expressed kinase 8)
- Nphp3 (nephronophthisis 3 (adolescent))
- Panx1 (pannexin 1)
- Pik3ca (phosphatidylinositol-4,5-bisphosphate 3-kinase catalytic subunit alpha)
- Pitx2 (paired-like homeodomain transcription factor 2)
- Pkd1l3 (polycystic kidney disease 1 like 3)
- Pkd2l1 (polycystic kidney disease 2-like 1)
- Pkd2l2 (polycystic kidney disease 2-like 2)
- Rpgrip1l (Rpgrip1-like)
- Rps6kb1 (ribosomal protein S6 kinase B1)
- Sclt1 (sodium channel and clathrin linker 1)
- Serping1 (serine (or cysteine) peptidase inhibitor, clade G, member 1)
- Slc34a1 (solute carrier family 34 (sodium phosphate), member 1)
- Slc4a2 (solute carrier family 4 (anion exchanger), member 2)
- Spp1 (secreted phosphoprotein 1)
- Stat6 (signal transducer and activator of transcription 6)
- Tmem107 (transmembrane protein 107)
- Tmem216 (transmembrane protein 216)
- Tmem67 (transmembrane protein 67)
- Tsc1 (TSC complex subunit 1)

Identifier: DOID:0080322
Synonyms: polycystic kidney; polycystic kidney diseases; polycystic kidneys; polycystic renal disease; polycystic renal diseases
Parent terms: is a cystic kidney disease; is a Multiple Abnormalities
Child terms with annotated genes: Meckel syndrome 1 (1); Meckel syndrome 2 (1); Meckel syndrome 3 (1); Meckel syndrome 4 (1); Meckel syndrome 5 (1); Meckel syndrome 6 (1); Meckel syndrome 13 (1); autosomal recessive polycystic kidney disease (33); autosomal dominant polycystic kidney disease (43)
